GO term: phospholipase C-activating endothelin receptor signaling pathway
Species: Homo sapiens
Database: Gene Ontology annotations
Description: A phospholipase C-activating receptor G protein-coupled receptor signaling pathway initiated by endothelin binding to its receptor on the surface of a target cell, and ending with the regulation of a downstream cellular process, e.g. transcription.
Identifier: GO:0160135
Parent terms: is a phospholipase C-activating G protein-coupled receptor signaling pathway; is a endothelin receptor signaling pathway
Aspect: biological process
Evidence codes: IDA direct assay

Genes annotated directly (1):
- PLCB4 (phospholipase C beta 4): involved in, IDA PMID:35284927
